DNA-templated DNA Replication (GO:0006261)
Homo sapiens, Enrichr library GO Biological Process 2026

Set type: genes annotated to a Gene Ontology biological process
Resource: http://www.geneontology.org/

Genes (62):
BAZ1A, CDC34, CDC45, CDC6, CDK2AP1, CHRAC1, DNA2, GINS3, HELB, LRWD1, MCM10, MCM2, MCM3, MCM4, MCM5, MCM7, MCMBP, MGME1, NOC3L, ORC1, ORC2, ORC3, ORC4, ORC5, ORC6,
PNKP, POLA1, POLA2, POLB, POLD1, POLD2, POLD3, POLD4, POLE, POLE2, POLE3, POLE4, POLG, POLG2, POLRMT, PRIM1, PRIM2, PRIMPOL, PURA, REV3L, RFC1, RFC2, RFC3, RFC4, RFC5,
RNASEH1, RPA1, RPA4, RRM1, RRM2B, SSBP1, TEFM, TOPBP1, TWNK, WDHD1, WDR18, WRNIP1
